GO term: riboflavin transmembrane transporter activity
Species: Saccharomyces cerevisiae S288C
Database: Gene Ontology annotations
Description: Enables the transfer of riboflavin from one side of a membrane to the other. Riboflavin (vitamin B2) is a water-soluble B-complex vitamin, converted in the cell to FMN and FAD, cofactors required for the function of flavoproteins.
Identifier: GO:0032217
Parent terms: is a vitamin transmembrane transporter activity
Aspect: molecular function
Evidence codes: IGI genetic interaction

Genes annotated directly (1):
- MCH5 (riboflavin transporter): enables, IGI with RIB4 PMID:16204239
